Organism: Homo sapiens
Source: miEAA, NPInter mature

microRNAs (1):
- hsa-miR-378a-5p

microRNA set: DNAJC14
